Organism: Homo sapiens
Source: TFLink, small- and large-scale evidence

Targets (3192):
AAAS, AAMDC, AAMP, AARS1, AARS2, AASDH, AASDHPPT, ABCA3, ABCA5, ABCA7, ABCB6, ABCB8, ABCD3, ABCD4, ABCF2, ABCF3, ABHD10, ABHD12, ABHD18, ABHD2, ABHD8, ABI1, ABL1, ABLIM2, ABTB3,
ACAD10, ACAD9, ACADSB, ACAP2, ACBD6, ACER3, ACKR2, ACOT13, ACOT8, ACOX1, ACOX3, ACP2, ACP6, ACTL6A, ACTN1, ACTN3, ACTR10, ACTR1A, ACTR1B, ACTR2, ACTR3, ACYP1, ADAM10, ADAM17, ADAM22,
ADAM29, ADAMTS14, ADAMTS4, ADAMTSL4, ADARB1, ADAT2, ADGRB1, ADGRB2, ADGRF3, ADIPOQ, ADK, ADORA1, ADRA2C, AEN, AFF4, AFG2B, AFG3L2, AFMID, AFTPH, AGA, AGFG2, AGPAT1, AGTPBP1, AHCY, AHCYL1,
AHCYL2, AHI1, AHSA1, AIG1, AIP, AJAP1, AK2, AKAP1, AKAP13, AKAP3, AKAP8L, AKR1B15, AKR1D1, AKT2, AKTIP, ALAS1, ALCAM, ALDH16A1, ALDH7A1, ALG12, ALG3, ALG8, ALK, ALKBH1, ALKBH3,
ALKBH4, ALKBH5, ALKBH7, AMD1, AMER1, AMFR, ANAPC15, ANAPC5, ANGPT1, ANKHD1, ANKHD1-EIF4EBP3, ANKIB1, ANKRD11, ANKRD13C, ANKRD13C-DT, ANKRD16, ANKRD22, ANKRD23, ANKRD27, ANKRD35, ANKRD39, ANKRD46, ANKRD54, ANKS3, ANKZF1,
ANO8, ANP32A, ANP32B, ANP32E, ANXA5, ANXA9, AP1G1, AP1M2, AP1S1, AP2A1, AP3B1, AP3M2, AP4B1, AP4E1, AP4M1, AP5S1, AP5Z1, APAF1, APBA1, APBA3, API5, APOBEC1, APPBP2, APRT, AQR,
ARAF, ARAP1, AREL1, ARF6, ARFGEF2, ARFIP1, ARG2, ARHGAP1, ARHGAP19, ARHGAP22, ARHGEF1, ARHGEF37, ARHGEF9, ARID2, ARID3A, ARID5A, ARL14EP, ARL17A, ARL2-SNX15, ARL4A, ARL5B, ARL6IP1, ARL6IP6, ARL8B, ARMC1,
ARMC10, ARMC6, ARMC8, ARMC9, ARMH1, ARMH3, ARPC1A, ARPC3, ARPC4-TTLL3, ARPC5, ARPC5L, ARRB2, ARRDC4, ARSK, ARVCF, ASB16, ASB4, ASB6, ASCC2, ASDURF, ASIC3, ASL, ASNS, ASNSD1, ASPHD1,
ASXL1, ASXL2, ATAD2, ATAD2B, ATF1, ATF2, ATF7, ATF7-NPFF, ATG10, ATG14, ATG2A, ATG3, ATG4D, ATG9A, ATMIN, ATOSA, ATOSB, ATP10D, ATP13A1, ATP13A4, ATP1B3, ATP5F1A, ATP5F1B, ATP5MC1, ATP5MF,
ATP5MF-PTCD1, ATP5PD, ATP6AP1, ATP6AP2, ATP6V0A1, ATP6V0D1, ATP6V0E1, ATP6V0E2, ATP6V1C1, ATP6V1E2, ATP8B4, ATR, ATRN, ATXN1L, ATXN2L, ATXN3, ATXN7, ATXN7L1, ATXN7L3, AURKA, AURKB, AVPI1, AXL, B3GALNT2, B3GLCT,
B4GALT7, BACE1, BAG5, BAHCC1, BAIAP2L1, BARHL1, BAX, BAZ1B, BBS1, BBS10, BBS12, BBX, BCAP29, BCAR3, BCAS1, BCAS2, BCAS3, BCAS4, BCAT2, BCDIN3D, BCKDHA, BCKDHB, BCKDK, BCL2L1, BCL6B,
BCL7B, BEST1, BET1, BFSP1, BICD2, BICDL1, BIRC5, BIRC6, BLACE, BLM, BLOC1S3, BLTP1, BLTP3B, BMS1, BNIP1, BOD1L1, BOLA3, BORCS7, BORCS7-ASMT, BORCS8, BPGM, BPTF, BRAP, BRCA1, BRF2,
BRI3, BRINP1, BRINP2, BRINP3, BRIP1, BRK1, BRPF1, BRPF3, BRSK1, BRWD1, BSDC1, BTBD1, BTBD10, BTD, BTG2, BTK, BTRC, BUB1, BUB3, C10orf143, C11orf24, C11orf68, C12orf60, C14orf93, C15orf40,
C16orf46, C19orf12, C19orf38, C19orf47, C19orf81, C1orf50, C1orf56, C1orf74, C1QL4, C1QTNF6, C1S, C21orf58, C22orf39, C2CD3, C2CD5, C2orf15, C2orf76, C2orf92, C3orf18, C3orf49, C4orf46, C5orf22, C5orf34, C6orf141, C6orf52,
C8orf44, C8orf48, C8orf76, C9, CA11, CA13, CA2, CAB39, CACNA1B, CACNA1S, CACTIN, CAD, CADPS, CAGE1, CALB2, CALR, CAMK1, CAMLG, CAMTA1, CAND1, CANX, CAPRIN1, CAPRIN2, CAPSL, CARNMT1,
CARS2, CASKIN2, CASP3, CASP7, CASTOR1, CASTOR3P, CBFA2T2, CBL, CBLC, CBLL1, CBLN3, CBX5, CC2D1A, CCBE1, CCDC117, CCDC124, CCDC127, CCDC137, CCDC138, CCDC150, CCDC159, CCDC163, CCDC174, CCDC175, CCDC59,
CCDC61, CCDC71, CCDC71L, CCDC8, CCDC83, CCDC87, CCDC88A, CCDC90B, CCNB1, CCNB2, CCNG1, CCNJL, CCNL2, CCNT1, CCPG1, CCR10, CCS, CCT3, CCT7, CCT8, CD2BP2, CD80, CD8A, CDC16, CDC23,
CDC25A, CDC37L1, CDC42, CDC42SE1, CDC73, CDCA2, CDCA3, CDCA4, CDHR3, CDK12, CDK16, CDK20, CDK2AP2, CDK5R2, CDK5RAP1, CDK5RAP2, CDK8, CDK9, CDKL3, CDKN3, CDR2, CEACAM5, CEBPE, CELF1, CELF6,
CEMP1, CENPA, CENPBD1P, CENPH, CEP120, CEP131, CEP15, CEP152, CEP170B, CEP250, CEP290, CEP44, CEP57, CEP89, CEP95, CERS5, CETN3, CFAP157, CFAP20, CFAP410, CFAP53, CFAP54, CFAP61, CFAP69, CFAP70,
CFAP92, CFAP99, CGGBP1, CGRRF1, CHAF1A, CHAT, CHCHD1, CHCHD2, CHCT1, CHD1L, CHD6, CHD8, CHEK2, CHERP, CHIC1, CHKA, CHLSN, CHMP1A, CHMP1B, CHMP4B, CHPF, CHPF2, CHRM3, CHST13, CHST8,
CHSY3, CHTOP, CHURC1, CHURC1-FNTB, CIART, CIC, CIP2A, CIPC, CIRBP, CKAP5, CLASP1, CLCC1, CLCN3, CLCN6, CLDN3, CLDN6, CLINT1, CLN3, CLNS1A, CLPX, CLSTN3, CLTB, CLUL1, CMSS1, CNBD2,
CNGA4, CNIH1, CNNM2, CNOT1, CNOT11, CNOT3, CNOT6, CNPY3, CNPY4, CNST, CNTN1, CNTNAP1, COG2, COG3, COG6, COG7, COL5A2, COMMD1, COMMD2, COMMD7, COMTD1, COPA, COPE, COPG1, COPG2,
COPS3, COPS4, COPS6, COPS7B, COPZ1, COQ4, COQ6, COQ7, COQ8B, CORO1C, COX14, COX16, COX19, COX5A, COX5B, COX6A1, COX6B1, COXFA4, CPAP, CPEB3, CPEB4, CPNE3, CPOX, CPPED1, CPSF1,
CPSF4, CPSF6, CPSF7, CRBN, CREB3L1, CREB3L2, CREB3L3, CREB3L4, CREBL2, CREBRF, CRELD2, CREM, CRHR1, CRKL, CRLF3, CRTC1, CRTC2, CRYBG1, CRYBG3, CRYL1, CRYZL1, CSNK1A1, CSNK1E, CSNK1G1, CSRNP2,
CSTPP1, CTDNEP1, CTDSP1, CTNNA1, CTNNBIP1, CTNNBL1, CTTNBP2NL, CTU2, CUEDC2, CUL2, CUL7, CUX1, CWF19L1, CYB561D1, CYB5A, CYB5B, CYB5D2, CYB5R5, CYBC1, CYLD, CYP2E1, CYP2R1, CYP46A1, CYP4F3, CYREN,
CYSRT1, CYTH1, CYTH2, DACT3, DAD1, DAND5, DAPK3, DAZAP2, DBF4, DBI, DBNL, DBR1, DCAF11, DCAF15, DCAF4, DCAF5, DCAF7, DCAKD, DCBLD2, DCLRE1B, DCLRE1C, DCP1A, DCP1B, DCPH1, DCTN4,
DCTN5, DCUN1D4, DDX18, DDX19A, DDX19B, DDX21, DDX27, DDX39A, DDX42, DDX46, DDX49, DDX50, DDX54, DDX55, DECR1, DEF6, DENND2C, DENND4A, DENND4B, DENND6B, DEPDC1B, DEPTOR, DERL1, DERL2, DET1,
DGCR8, DGKQ, DGUOK, DHDDS, DHDH, DHODH, DHPS, DHRS1, DHRS13, DHRS3, DHTKD1, DHX29, DHX34, DHX38, DHX40, DHX8, DHX9, DIAPH1, DIAPH2, DIAPH3, DIP2B, DIRAS2, DLGAP5, DLST, DMAC2L,
DMAP1, DMC1, DMPK, DNA2, DNAAF10, DNAAF11, DNAAF5, DNAAF8, DNAH3, DNAH6, DNAI3, DNAI4, DNAJB2, DNAJB5, DNAJB9, DNAJC11, DNAJC13, DNAJC14, DNAJC2, DNAJC24, DNAJC25, DNAJC25-GNG10, DNAJC27, DNAJC6, DNAL1,
DNAL4, DNLZ, DNM1L, DNM2, DNMT3A, DNPEP, DNPH1, DOC2A, DOCK4, DOHH, DOK7, DOLK, DORIP1, DPCD, DPH3, DPM2, DPP8, DPY19L4, DRAP1, DRC10, DRC12, DRC3, DRD1, DRG1, DRG2,
DROSHA, DSTN, DSTYK, DTD1, DTWD1, DTWD2, DUSP10, DUSP12, DYNC2I1, DYNC2I2, DYNLL1, DYNLRB1, DYNLRB2, DYRK3, DZANK1, DZIP3, E2F1, E2F4, E2F6, E2F7, E4F1, EAF2, EAPP, EARS2, ECSIT,
ECT2, EDAR, EDEM2, EDRF1, EEF1AKMT2, EEF1AKMT4-ECE2, EEFSEC, EFCAB11, EFEMP2, EFHB, EFTUD2, EHBP1, EHBP1L1, EHMT1, EID2B, EIF1, EIF1AD, EIF1AY, EIF1B, EIF2AK1, EIF2AK3, EIF2B1, EIF2B3, EIF2B4, EIF2D,
EIF3A, EIF3G, EIF3K, EIF4A1, EIF4B, EIF4ENIF1, EIF4G2, EIF4H, EIF5, EIF5A2, EIF5B, EIPR1, ELAPOR1, ELAVL3, ELK4, ELMO2, ELMOD2, ELN, ELOF1, ELOVL7, ELP2, EMC2, EMC3, EMC4, EMC6,
EMC8, EMC9, EMG1, EMSY, ENC1, ENDOG, ENHO, ENO1, ENOSF1, ENPP3, ENSA, ENY2, EP400, EPB41, EPB41L4B, EPB41L5, EPG5, EPHB4, EPM2AIP1, ERAP1, ERC2, ERCC1, ERCC2, ERCC4, ERGIC3,
ERICH6, ERLEC1, ERLIN2, ERMAP, ERMN, ERMP1, ERO1A, ESCO1, ESD, ESF1, ESR2, ESRP1, ESYT1, ETFDH, ETHE1, ETV5, EVI2A, EVI5L, EXD1, EXD2, EXD3, EXO1, EXOC1, EXOC2, EXOC3L1,
EXOC4, EXOSC5, EXOSC6, EXOSC9, EXTL2, EZH1, FA2H, FAAP24, FAHD2A, FAM111B, FAM114A2, FAM117A, FAM120AOS, FAM133B, FAM161A, FAM162A, FAM168B, FAM171A2, FAM187A, FAM193A, FAM20B, FAM218A, FAM219B, FAM220A, FAM222A,
FAM222B, FAM227B, FAM228B, FAM234A, FAM241B, FAM3C, FAM47E, FAM50B, FAM53C, FAM76A, FAM76B, FAM8A1, FAM91A1, FANCB, FANCC, FANCI, FANCM, FASTKD5, FAT4, FBH1, FBRS, FBXL12, FBXL13, FBXL18, FBXL5,
FBXO21, FBXO22, FBXO24, FBXO3, FBXO31, FBXO34, FBXO43, FBXO46, FBXO6, FBXW9, FCF1, FCHO2, FCHSD2, FCRL6, FDPS, FDX2, FECH, FEM1A, FEM1B, FEM1C, FERRY3, FGD6, FGF11, FHDC1, FHIT,
FICD, FIMP1, FIP1L1, FIS1, FITM2, FKBP14, FKBP15, FKBP3, FKBP9, FKRP, FLAD1, FLCN, FLII, FLVCR1, FLYWCH1, FMC1, FMN1, FMO4, FMO5, FNIP1, FOLH1, FOSL1, FOSL2, FOXA1, FOXA3,
FOXF1, FOXM1, FRA10AC1, FRAT2, FRMD3, FRMD5, FRMD8, FRRS1, FRS2, FRYL, FUS, FUT8, FUZ, FXYD5, FYCO1, FYN, FYRD1, FZD1, G3BP1, GAA, GABPB1, GABPB2, GADD45B, GADD45GIP1, GALNS,
GALNT11, GANC, GAR1, GAS1, GAS2, GAS2L3, GATAD1, GATAD2A, GATAD2B, GATM, GBF1, GCH1, GDF5, GDI2, GDPD1, GEMIN2, GEMIN5, GET1, GET3, GGCT, GHR, GIMAP8, GIN1, GINS2, GINS4,
GK5, GLCCI1, GLCE, GLG1, GLIPR1L1, GLO1, GLRX5, GLS2, GLT8D2, GLYATL2, GMCL1, GMEB2, GMFB, GMPPA, GNA13, GNAI2, GNB2, GNL2, GNMT, GNPDA1, GNPNAT1, GNS, GOLGA5, GOLIM4, GOLPH3L,
GOLT1A, GOSR1, GOSR2, GOT1, GPATCH2, GPATCH2L, GPC2, GPR108, GPR158, GPR37, GPRC5B, GRB2, GRIFIN, GRK4, GRK6, GRPEL1, GSAP, GSTCD, GTF2F2, GTF2H3, GTF3A, GTF3C1, GTF3C2, GTF3C3, GTPBP1,
GTPBP2, GTPBP3, GTPBP6, GUCY1B1, GYS1, H2AC21, H2AC6, H2AJ, H2AZ2, H2BC21, H4C1, HACD1, HACD3, HACL1, HAPSTR1, HAVCR2, HAX1, HBP1, HCFC2, HDAC11, HDAC4, HDAC5, HDGFL2, HEATR1, HEATR5A,
HEATR6, HEBP1, HELQ, HEMK1, HENMT1, HERPUD1, HES1, HEXIM2, HGH1, HIBADH, HIGD1A, HIKESHI, HINFP, HIP1, HIRA, HJV, HLTF, HM13, HMCES, HMGCS1, HMGN4, HMGN5, HMSD, HNRNPA1, HNRNPA3,
HNRNPAB, HNRNPC, HNRNPK, HNRNPL, HNRNPLL, HNRNPR, HNRNPUL1, HOMER2, HOXB5, HPRT1, HPS3, HPS4, HPS6, HRAS, HS3ST3B1, HSCB, HSD17B1, HSD17B4, HSD3B7, HSDL2, HSF2BP, HSP90AA1, HSPA2, HSPA5, HSPB6,
HSPBP1, HSPE1, HSPE1-MOB4, HTD2, HTR1A, HTR5A, HYCC1, HYCC2, HYOU1, ID2, IDI1, IER3IP1, IER5L, IFI35, IFI6, IFT172, IFT20, IFT27, IFT38, IFT54, IFT56, IFT70A, IFT81, IGFL4, IGHMBP2,
IGLV1-47, IGLV9-49, IKBIP, IKZF5, IL11RA, IL17RD, IL20, IL21R, ILDR2, ILF2, IMMP2L, IMP4, IMPA2, INCENP, ING1, ING2, ING4, INHBE, INMT, INMT-MINDY4, INO80B, INO80B-WBP1, INO80C, INO80E, INPP5B,
INPP5E, INTS1, INTS14, INTS15, INTS2, INTS3, INTS4, INTS5, IP6K1, IPO9, IQCB1, IQCE, IQCH, IQGAP1, IRAK1, IRAK4, IRF2BP1, IRS1, ISCA2, ISM1, ISOC1, IST1, ITFG2, ITGA10, ITGA9,
ITGAV, ITGB3, ITK, ITPKC, ITPR2, ITSN1, ITSN2, IVD, IVNS1ABP, JAGN1, JAKMIP2, JKAMP, JMJD4, JPT1, JPT2, JUP, KANK2, KANK3, KANSL1, KANSL2, KANTR, KAT14, KAT5, KAT6A, KAT6B,
KATNAL2, KBTBD3, KBTBD4, KCNAB2, KCNB1, KCNC3, KCNH1, KCNH8, KCNJ11, KCNN3, KCNT1, KCNV1, KCTD14, KCTD16, KCTD21, KCTD3, KCTD5, KCTD9, KDELR3, KDF1, KDM1A, KDM2B, KDM3B, KDM4A, KDM4B,
KDM5B, KDM6A, KDM8, KDSR, KHDC4, KHSRP, KIAA0513, KIAA1143, KIAA1191, KIAA1586, KICS2, KIF14, KIF15, KIF16B, KIF1B, KIF21A, KIF22, KIF23, KIF27, KIF6, KIRREL1, KIZ, KLF6, KLHDC10, KLHDC4,
KLHDC8B, KLHL20, KLHL22, KLHL25, KLHL27, KMT2D, KMT2E, KMT5A, KMT5C, KNTC1, KRABD2, KRAS, KRIT1, KRR1, KRT15, KRT36, KRTAP5-10, KSR2, KTN1, KXD1, KYAT3, LACTB, LAMA3, LAMTOR4, LARP1B,
LARS1, LARS2, LATS2, LCLAT1, LCMT1, LCN8, LDHD, LDLRAP1, LEMD1, LENG1, LEO1, LETM2, LETMD1, LHB, LHFPL5, LHPP, LIMK2, LIMS1, LIN37, LIN54, LIPH, LITAF, LLGL2, LLPH, LMAN2,
LMBR1L, LMF2, LMTK2, LMTK3, LOC102723971, LOC112694756, LOC645967, LPCAT3, LPIN3, LRATD2, LRCH1, LRCH4, LRFN2, LRIG2, LRP12, LRPPRC, LRRC23, LRRC28, LRRC40, LRRC59, LRRC71, LRRC74B, LRRC8A, LRRIQ1, LRWD1,
LSG1, LSM11, LTBP2, LTN1, LUC7L, LUC7L2, LUZP2, LXN, LYAR, LYLDT1, LYPD5, LYPLA1, LYPLAL1, LYRM2, LYRM7, LYSMD1, LYSMD2, LZIC, MACO1, MACROD1, MACROD2, MAD2L1BP, MAF, MAF1, MAGI1,
MAGOH, MAML1, MAML3, MAMSTR, MAN1B1, MAP1LC3B, MAP2, MAP2K1, MAP2K2, MAP2K3, MAP2K5, MAP2K7, MAP3K11, MAP3K3, MAP3K9, MAP4K1, MAP6D1, MAPK1IP1L, MAPK8IP1, MAPKAPK5, MAPRE3, MARCHF4, MARCHF5, MARCHF7, MARK3,
MAST3, MAT2A, MATCAP1, MATR3, MAX, MBD4, MBIP, MBLAC2, MBTPS2, MC1R, MC3R, MCAT, MCEE, MCL1, MCM10, MCM3, MCM3AP, MCM6, MCRS1, MCTP1, MDC1, MDH1B, MDH2, MDM2, MDM4,
MDP1, MEAK7, MECP2, MED13, MED19, MED23, MED25, MED28, MED29, MED30, MED7, MEF2B, MEGF8, MEGF9, MELTF, MEST, METTL13, METTL14, METTL18, METTL25, METTL27, MEX3C, MFAP3, MFRP, MGAT2,
MGAT4B, MGAT5B, MGRN1, MIB2, MICU2, MIEF2, MIIP, MIMS1, MINPP1, MIPEP, MIS12, MIS18A, MISFA, MITD1, MIX23, MKRN2, MLH1, MLLT1, MLXIPL, MLYCD, MNAT1, MNS1, MOK, MON1B, MOSPD1,
MOSPD2, MPHOSPH10, MPHOSPH6, MPHOSPH8, MPI, MPLKIP, MPND, MPZL1, MROH1, MROH8, MRPL15, MRPL16, MRPL18, MRPL19, MRPL2, MRPL21, MRPL28, MRPL3, MRPL30, MRPL33, MRPL37, MRPL39, MRPL4, MRPL40, MRPL41,
MRPL43, MRPL44, MRPL57, MRPL9, MRPS10, MRPS15, MRPS18C, MRPS2, MRPS21, MRPS23, MRPS25, MRPS31, MRPS35, MRPS9, MRRF, MRS2, MRTFA, MSANTD4, MSH2, MSL3, MSMB, MSMO1, MT1X, MTAP, MTBP,
MTCH2, MTERF1, MTERF3, MTF2, MTFR2, MTG2, MTHFD1, MTHFD2, MTHFS, MTHFSD, MTIF2, MTIF3, MTMR11, MTMR12, MTMR4, MTMR9, MTOR, MTREX, MTRFR, MTRNR2L1, MTX2, MUC1, MVD, MVK, MX2,
MYC, MYH10, MYH9, MYL11, MYL12A, MYL12B, MYLK, MYO5A, MYO5C, MYOF, MZT2A, MZT2B, N4BP3, NABP2, NACC1, NAE1, NAGS, NAIF1, NANP, NAPA, NAPB, NARS2, NAXD, NBPF1, NBR1,
NCAM2, NCAPD3, NCAPG2, NCAPH, NCAPH2, NCBP2AS2, NCBP3, NCEH1, NCK1, NCOA2, NCOA3, NCSTN, NDUFA12, NDUFA3, NDUFA9, NDUFAB1, NDUFAF1, NDUFAF4, NDUFAF5, NDUFAF8, NDUFB4, NDUFB7, NDUFB9, NDUFC2-KCTD14, NDUFS2,
NDUFS4, NDUFV3, NECAB2, NECTIN2, NEK1, NEK6, NEK7, NELFCD, NEMF, NF2, NFATC2, NFATC2IP, NFATC4, NFE2L1, NFKBIB, NFYC, NGDN, NHLRC3, NHP2, NIF3L1, NIFK, NINL, NIPA2, NIPAL3, NIT1,
NLE1, NLGN1, NLK, NLRP1, NLRX1, NME1, NME2, NMNAT1, NMT1, NOB1, NOC3L, NOCT, NOL11, NOL7, NOLC1, NOM1, NONO, NOP14, NOP53, NOXA1, NPC1, NPHP4, NPHS1, NPW, NR2C1,
NR2C2, NR2C2AP, NR3C2, NR4A2, NR6A1, NRAS, NRL, NRXN2, NSG2, NSL1, NSMCE1, NSMCE2, NSMCE4A, NSUN6, NT5DC3, NT5M, NTAQ1, NTHL1, NTRK2, NUB1, NUBP1, NUBP2, NUDCD3, NUDT17, NUDT3,
NUDT7, NUDT8, NUFIP2, NUMB, NUP107, NUP153, NUP155, NUP188, NUP205, NUP43, NUP54, NUP85, NUP98, NUS1, NXT1, NYAP1, OBSCN-AS1, ODR4, OGG1, OLFML3, OMP, OPA1, OPN5, ORAI1, ORAI3,
ORC2, ORC5, ORC6, ORMDL1, ORMDL2, ORMDL3, OS9, OSBP, OSBPL1A, OSBPL2, OSBPL3, OSBPL7, OSR2, OTUB2, OTUD5, OTUD7B, OTULIN, OVOL2, OXLD1, OXNAD1, OXR1, OXSR1, P2RY1, P3H1, P3H4,
P4HA1, P4HA3, PAAT, PABPN1, PACSIN2, PADI2, PAF1, PAFAH1B2, PAFAH2, PAG1, PAIP2B, PAK1IP1, PAK5, PALB2, PANK2, PAPOLG, PARD6B, PARL, PARP1, PARP3, PARP4, PARP6, PARP9, PARS2, PASK,
PATJ, PAX5, PBX4, PC, PCBD2, PCBP2, PCCB, PCDH10, PCDH15, PCDHB10, PCDHB7, PCDHGB1, PCDHGC3, PCF11, PCLAF, PCLO, PCNT, PCNX3, PCNX4, PCP4, PCP4L1, PCSK1, PCYT1A, PDAP1, PDCD10,
PDCD2, PDCD2L, PDCD6, PDE4A, PDE5A, PDE6D, PDE8A, PDIA4, PDIA6, PDK3, PDLIM4, PDLIM7, PDP2, PDRG1, PDXK, PDXP, PDZD7, PDZD9, PDZRN3, PEF1, PELP1, PEMT, PER1, PER2, PET100,
PET117, PEX1, PEX11B, PEX13, PEX3, PEX39, PEX7, PFDN1, PFDN4, PGAM5, PGAP2, PGAP4, PGBD2, PGD, PGGHG, PGGT1B, PGM2L1, PGPEP1, PHB1, PHB2, PHC3, PHF14, PHF20L1, PHF6, PHKB,
PHLDB3, PHOSPHO1, PHTF1, PHTF2, PHYH, PHYHD1, PHYHIP, PI4K2B, PI4KB, PIERCE2, PIF1, PIGB, PIGBOS1, PIGG, PIGL, PIGM, PIGN, PIGY, PIK3R4, PIM3, PIN1, PIP4K2C, PIP5KL1, PITPNC1, PITPNM1,
PITRM1, PITX2, PJA2, PKIG, PKMYT1, PKN3, PKNOX1, PLA2G4C, PLAGL2, PLCB4, PLCD1, PLCD3, PLCG1, PLCG2, PLCL1, PLD2, PLD3, PLEKHA6, PLEKHA8, PLEKHF2, PLEKHH2, PLEKHM3, PLIN3, PLK3, PLK4,
PLRG1, PLS1, PLS3, PLSCR1, PLXDC2, PLXNB3, PMEL, PMF1, PMPCB, PMS1, PNKD, PNN, PNO1, PNPLA6, PNPLA8, PNRC2, POGZ, POLA1, POLA2, POLD1, POLD4, POLDIP2, POLE, POLG, POLL,
POLQ, POLR1G, POLR2A, POLR2D, POLR2E, POLR2G, POLR2K, POLR3A, POLR3B, POLR3C, POLR3E, POLR3K, POLRMT, POM121L2, POP1, POP7, POU2F3, PPA2, PPAN, PPARD, PPCDC, PPFIA1, PPFIA4, PPFIBP1, PPFIBP2,
PPHLN1, PPIA, PPIG, PPIH, PPIL3, PPIP5K2, PPM1B, PPM1D, PPM1E, PPM1F, PPM1H, PPM1K, PPME1, PPP1CC, PPP1R12B, PPP1R12C, PPP1R13L, PPP1R15A, PPP1R15B, PPP1R7, PPP2CA, PPP2R3A, PPP2R5A, PPP2R5B, PPP2R5E,
PPP3CA, PPP4R3A, PPP6C, PPP6R1, PPP6R2, PPP6R3, PPRC1, PRADC1, PRC1, PRDM10, PRDX2, PRELID1, PRELID3A, PRELID3B, PRICKLE2, PRICKLE4, PRIM1, PRKAB1, PRKAB2, PRKACA, PRKCD, PRKCI, PRKCSH, PRKD3, PRMT1,
PRMT6, PRMT7, PRMT9, PROM2, PROSER1, PROSER3, PRPF18, PRPF3, PRPF40A, PRPF40B, PRPF8, PRR11, PRR13, PRR15, PRRC2B, PRRC2C, PRRG2, PRRG4, PRSS12, PRSS27, PRSS35, PSAP, PSMA4, PSMA5, PSMB3,
PSMB4, PSMB5, PSMB6, PSMB7, PSMC1, PSMC3, PSMC3IP, PSMC4, PSMC6, PSMD11, PSMD12, PSMD3, PSMD4, PSMD5, PSMD9, PSME3, PSTK, PTCD1, PTEN, PTGES2, PTGR2, PTK6, PTMA, PTPN1, PTPN12,
PTPN13, PTPN4, PTPN9, PTPRA, PTPRM, PTRH2, PUM3, PUS1, PUS7, PUS7L, PWP1, PWWP2A, PXMP2, PXMP4, PXN, PXYLP1, PYGO1, PYURF, R3HCC1L, R3HDM1, R3HDM2, RAB10, RAB11B, RAB13, RAB18,
RAB19, RAB21, RAB25, RAB27A, RAB29, RAB2B, RAB30, RAB3A, RAB3D, RAB40B, RAB40C, RAB5A, RAB5B, RAB5C, RAB5IF, RAB7A, RAB8A, RABEPK, RABGAP1L, RABIF, RAC1, RAD51AP1, RAD51C, RADIL, RAF1,
RALGAPB, RALGPS1, RALGPS2, RAMAC, RAN, RANBP10, RANBP17, RANBP2, RANBP6, RAP1B, RAP2A, RAP2B, RAP2C, RAPGEF6, RASAL2, RASGEF1B, RAVER1, RB1, RBAK, RBBP5, RBBP8NL, RBBP9, RBIS, RBM12B, RBM14,
RBM15, RBM17, RBM19, RBM22, RBM25, RBM27, RBM28, RBM38, RBM39, RBM4, RBM42, RBM43, RBM45, RBM48, RBM4B, RBMX, RBMXL1, RBP5, RCCD1, RCOR1, RECQL5, RELA, RELB, RELCH, RELN,
REPS1, RESF1, RETSAT, REV1, REXO4, RFC1, RFC2, RFESD, RFK, RFWD3, RFX1, RFX2, RFX3, RFX5, RFXANK, RFXAP, RGL1, RGMB, RGS5, RGS6, RGS9BP, RHBDF1, RHCE, RHOD, RHOG,
RHOT2, RHPN1, RIC8B, RIDA, RIMOC1, RINT1, RIOX1, RITA1, RMDN1, RMI1, RMND1, RMND5B, RNASEH2A, RNF114, RNF115, RNF126, RNF13, RNF139, RNF144B, RNF152, RNF166, RNF168, RNF181, RNF20, RNF208,
RNF34, RNF4, RNF41, RNF43, RNF5, RNF6, RNF7, RNF8, RNFT1, RNFT2, RNMT, RO60, ROGDI, RP9, RPA2, RPL10A, RPL13, RPL13A, RPL17, RPL17-C18orf32, RPL18, RPL18A, RPL22, RPL27, RPL29,
RPL35, RPL36A, RPL36A-HNRNPH2, RPL36AL, RPL37, RPL38, RPL6, RPL7L1, RPLP0, RPN1, RPN2, RPP14, RPP25L, RPP38, RPRD1A, RPS11, RPS13, RPS15, RPS16, RPS3A, RPS6KA5, RPS6KB1, RPS6KB2, RPS7, RPUSD3,
RRAGA, RRBP1, RRM2, RRM2B, RRP1, RRP15, RRP1B, RRP9, RSBN1, RSBN1L, RSF1, RSPH1, RSPH3, RSPH4A, RSPH6A, RSRC2, RTEL1, RTEL1-TNFRSF6B, RTF2, RTN4, RTTN, RUBCN, RUFY1, RUFY2, RUMY2,
RUNDC3A, RUVBL1, RUVBL2, RWDD1, RWDD4, S100A11, SAAL1, SACK1D, SAFB, SAMM50, SAMTOR, SANBR, SAP18, SAP30BP, SAP30L, SARNP, SART1, SATB2, SAXO1, SCAI, SCAMP1, SCAMP2, SCAMP5, SCFD2, SCGB1D2,
SCGB2B2, SCN9A, SCNM1, SCNN1D, SCNN1G, SCPEP1, SDAD1, SDC2, SDE2, SDF2, SDHA, SDHAF1, SDHAF2, SDK1, SEC13, SEC14L2, SEC22B, SEC24A, SEC24C, SEC61A2, SEL1L2, SELENBP1, SELENOI, SEM1, SEMA3D,
SEMA4A, SEMA4B, SEMA6A, SEMA6C, SENP5, SEPTIN9, SERINC5, SERP1, SERPINE1, SERPINI1, SERTAD2, SESN1, SETD1A, SETD5, SETDB1, SETMAR, SEZ6L2, SF3A2, SF3B1, SF3B6, SFPQ, SFR1, SFT2D3, SFXN3, SFXN5,
SGK3, SGPL1, SGPP1, SGSM1, SH2B1, SH2D7, SH3D19, SH3GL1, SH3GL3, SH3GLB2, SH3RF3, SHARPIN, SHB, SHC3, SHFL, SHKBP1, SHLD3, SIAH2, SIK2, SIKE1, SIL1, SIM1, SIN3A, SIN3B, SIRT1,
SIRT3, SIRT4, SIRT5, SIX2, SKA2, SKA3, SKI, SKIL, SLC14A2, SLC15A4, SLC17A7, SLC19A2, SLC22A4, SLC24A1, SLC25A11, SLC25A19, SLC25A22, SLC25A24, SLC25A25, SLC25A28, SLC25A32, SLC25A36, SLC25A39, SLC25A40, SLC25A42,
SLC25A44, SLC25A51, SLC26A2, SLC26A5, SLC26A6, SLC27A2, SLC27A5, SLC29A3, SLC2A1, SLC2A12, SLC2A2, SLC2A3, SLC2A8, SLC30A6, SLC30A7, SLC31A1, SLC33A1, SLC33A2, SLC35D4, SLC35E3, SLC35E4, SLC39A1, SLC39A11, SLC39A14, SLC39A3,
SLC39A6, SLC41A1, SLC44A1, SLC46A3, SLC60A2, SLC7A1, SLC8A2, SLCO4C1, SLF2, SLFN5, SLIRP, SLX9, SMARCA4, SMARCC1, SMARCC2, SMARCD1, SMC2, SMCO4, SMG5, SMG7, SMIM13, SMIM15, SMIM29, SMIM8, SMKR1,
SMPD1, SMU1, SMURF2, SNAP29, SNAPC5, SNAPIN, SND1, SNRNP200, SNRNP25, SNRNP70, SNRPA1, SNRPB2, SNRPC, SNRPD1, SNRPE, SNTA1, SNW1, SNX12, SNX15, SNX17, SNX18, SNX27, SNX30, SNX32, SOCS4,
SORBS1, SORT1, SOS1, SOS2, SOST, SOX7, SP1, SP2, SP3, SPAG7, SPATA17, SPATC1L, SPC24, SPCS2, SPDL1, SPG7, SPHK2, SPICE1, SPINK2, SPINT2, SPIRE1, SPPL2A, SPPL3, SPRING, SPRY2,
SPRYD3, SPRYD4, SPSB2, SPSB3, SPTY2D1, SQLE, SRCAP, SRFBP1, SRGAP2C, SRGAP3, SRP19, SRP68, SRPK1, SRRD, SRRM3, SRRT, SRSF11, SRSF2, SRSF9, SRXN1, SSB, SSBP3, SSBP4, SSR2, SSR4,
SSTR5, ST20, ST6GALNAC6, STAG3, STAM2, STAP2, STARD3NL, STARD4, STARD5, STARD7, STAT2, STAT3, STAU1, STIL, STIP1, STK10, STK11, STK11IP, STK17A, STK3, STK38, STK4, STMN3, STMP1, STN1,
STPG1, STRADA, STRBP, STRN, STT3A, STX12, STX16, STX16-NPEPL1, STX7, STXBP3, STXBP5, STYK1, STYXL1, SUFU, SUGCT, SULF2, SULT6B1, SUMF1, SUN2, SUOX, SUPT5H, SUPT6H, SUPT7L, SUSD3, SWAP70,
SWSAP1, SYBU, SYCE2, SYDE1, SYF2, SYMPK, SYNJ2BP, SYNJ2BP-COX16, SYPL1, SYT14, SYT17, SYT7, TACC3, TACO1, TADA1, TAF13, TAF1C, TAF2, TAF3, TAF4, TAF5, TAGLN, TANGO2, TARDBP, TARS2,
TASOR2, TASP1, TATDN3, TAX1BP3, TBC1D10A, TBC1D10B, TBC1D13, TBC1D22A, TBC1D22B, TBC1D23, TBC1D2B, TBC1D4, TBC1D7, TBC1D8, TBC1D9B, TBCD, TBL2, TBL3, TBX1, TBX2, TBX4, TCEA1, TCEANC2, TCERG1, TCF3,
TCF7L1, TCHP, TCP1, TCP11, TCTN1, TCTN3, TDG, TDP1, TDP2, TDRD5, TDRD7, TDRKH, TECPR1, TENT5B, TEPSIN, TESK2, TEX14, TEX2, TEX261, TFB2M, TFRC, TGFB1I1, TGM2, TGS1, THADA,
THAP3, THAP5, THBS3, THEM4, THEM6, THOC1, THSD4, THSD8, TIGD1, TIGD4, TIMM29, TIMM44, TIMM9, TINAGL1, TIPE2, TIPIN, TIPRL, TJAP1, TJP3, TK1, TLCD3B, TLCD5, TLE1, TLE3, TLE4,
TM2D3, TMA16, TMA7, TMBIM4, TMBIM6, TMC7, TMCO6, TMED1, TMED10, TMED2, TMED4, TMED7, TMED8, TMED9, TMEM106C, TMEM120A, TMEM126A, TMEM127, TMEM129, TMEM14B, TMEM14C, TMEM160, TMEM161A, TMEM167B, TMEM168,
TMEM169, TMEM177, TMEM183A, TMEM198, TMEM201, TMEM205, TMEM222, TMEM231, TMEM243, TMEM259, TMEM267, TMEM41A, TMEM41B, TMEM44, TMEM45A, TMEM53, TMEM54, TMEM60, TMEM65, TMEM68, TMEM79, TMEM82, TMEM9, TMEM92, TMOD2,
TMOD3, TMPRSS11F, TMTC3, TMTC4, TMX1, TMX2, TNFAIP1, TNFSF13, TNRC6B, TNRC6C, TOM1L2, TOMM22, TOMM40L, TOP2A, TOP2B, TOP3B, TOR1A, TOR1B, TP53, TP53BP1, TPCN1, TPD52L2, TPM4, TPPP, TPR,
TPRKB, TPX2, TRA2A, TRA2B, TRABD2B, TRAF2, TRAF7, TRAFD1, TRAP1, TRAPPC11, TRAPPC13, TRAPPC6A, TRAV10, TRAV4, TRAV5, TRAV9-2, TRERF1, TRIB1, TRIM16, TRIM25, TRIM28, TRIM33, TRIM37, TRIM4, TRIM45,
TRIM46, TRIM56, TRIM9, TRIOBP, TRIP10, TRIP4, TRIP6, TRIR, TRMT1, TRMT10C, TRMT61B, TROAP, TRPM7, TRPS1, TSACC, TSEN15, TSEN2, TSEN54, TSHZ3, TSLIG2, TSLIG3B, TSLIG3C, TSN, TSPAN10, TSPAN15,
TSPAN16, TSPAN19, TSPYL1, TSSK6, TTBK2, TTC21B, TTC23, TTC31, TTC33, TTC4, TTC6, TTC8, TTF2, TTLL1, TTLL12, TTLL13, TTLL4, TTLL5, TTPAL, TUBA4A, TUBB2A, TUBB4B, TUBD1, TUBG2, TUBGCP6,
TUFM, TULP3, TUT7, TXLNG, TXNDC11, TXNIP, TYW1B, TYW2, TYW3, U2AF2, UAP1, UBALD1, UBE2B, UBE2C, UBE2G1, UBE2S, UBE2T, UBE2V1, UBE2Z, UBFD1, UBL5, UBL7, UBP1, UBQLN1, UBR2,
UBR3, UBXN1, UBXN2A, UEVLD, UGCG, UGGT1, UGP2, UMAD1, UMPS, UNC80, UNG, UPRT, UQCC1, UQCC4, UQCC6, UQCR10, UQCR11, UQCRB, UQCRQ, URGCP, USF3, USP15, USP2, USP24, USP28,
USP3, USP30, USP33, USP35, USP39, USP42, USP48, USP5, USP54, USP8, UTP20, UTP25, UTP3, UVRAG, VAMP1, VAMP3, VAPA, VBP1, VCPIP1, VCPKMT, VEZT, VIRMA, VMA12, VMA22, VPS11,
VPS13B, VPS13D, VPS18, VPS25, VPS28, VPS33A, VPS33B, VPS35, VPS37D, VPS4A, VPS4B, VPS50, VPS8, VPS9D1, VRTN, VSTM2L, VTA1, VWA8, WASF3, WASHC5, WBP1, WBP11, WBP1L, WDHD1, WDR25,
WDR31, WDR33, WDR37, WDR4, WDR44, WDR45, WDR45B, WDR47, WDR55, WDR5B, WDR7, WDR73, WDR74, WDR77, WDR81, WDR89, WFS1, WHAMM, WIPI2, WNT2B, WWOX, WWP1, XAB2, XPO1, XPO6,
XPOT, XPR1, XRCC3, XRN2, XRRA1, XTBD1, XXYLT1, XYLB, YAE1, YAF2, YBEY, YBX1, YEATS4, YIF1A, YIPF2, YIPF3, YIPF4, YJU2, YKT6, YLPM1, YOD1, YPEL2, YTHDC2, YWHAG, ZBED11,
ZBED3, ZBP1, ZBTB1, ZBTB20, ZBTB26, ZBTB3, ZBTB32, ZBTB35, ZBTB38, ZBTB39, ZBTB4, ZBTB41, ZBTB49, ZBTB7B, ZC2HC1C, ZC3H10, ZC3H14, ZC3H18, ZC3H6, ZC3HC1, ZCCHC14, ZCCHC4, ZCCHC9, ZCRB1, ZDHHC12,
ZDHHC13, ZDHHC24, ZDHHC4, ZDHHC5, ZDHHC7, ZDHHC9, ZFAND4, ZFP1, ZFP14, ZFP62, ZFP69, ZFP90, ZFPM1, ZFPM2, ZFR, ZFYVE1, ZFYVE21, ZFYVE26, ZFYVE28, ZHX1-C8orf76, ZHX2, ZHX3, ZKSCAN1, ZKSCAN3, ZKSCAN5,
ZMAT5, ZMIZ2, ZMPSTE24, ZMYM2, ZMYM5, ZMYND8, ZNF100, ZNF101, ZNF136, ZNF138, ZNF141, ZNF143, ZNF154, ZNF16, ZNF165, ZNF174, ZNF18, ZNF181, ZNF20, ZNF200, ZNF205, ZNF211, ZNF212, ZNF217, ZNF248,
ZNF25, ZNF254, ZNF256, ZNF26, ZNF260, ZNF268, ZNF277, ZNF282, ZNF284, ZNF302, ZNF321P, ZNF324, ZNF331, ZNF337, ZNF33B, ZNF354A, ZNF354B, ZNF394, ZNF398, ZNF408, ZNF410, ZNF416, ZNF417, ZNF418, ZNF423,
ZNF425, ZNF43, ZNF431, ZNF432, ZNF436, ZNF44, ZNF440, ZNF441, ZNF442, ZNF443, ZNF461, ZNF485, ZNF486, ZNF487, ZNF490, ZNF491, ZNF492, ZNF493, ZNF500, ZNF511, ZNF511-PRAP1, ZNF514, ZNF517, ZNF519, ZNF527,
ZNF530, ZNF552, ZNF554, ZNF555, ZNF563, ZNF564, ZNF570, ZNF572, ZNF579, ZNF580, ZNF581, ZNF587, ZNF587B, ZNF594, ZNF598, ZNF607, ZNF609, ZNF622, ZNF626, ZNF629, ZNF639, ZNF646, ZNF654, ZNF66, ZNF668,
ZNF669, ZNF678, ZNF680, ZNF682, ZNF687, ZNF689, ZNF691, ZNF695, ZNF7, ZNF70, ZNF700, ZNF709, ZNF714, ZNF718, ZNF721, ZNF724, ZNF726, ZNF732, ZNF740, ZNF747, ZNF749, ZNF761, ZNF764, ZNF768, ZNF77,
ZNF770, ZNF771, ZNF774, ZNF776, ZNF778, ZNF783, ZNF786, ZNF787, ZNF788P, ZNF789, ZNF791, ZNF799, ZNF8, ZNF814, ZNF816, ZNF821, ZNF823, ZNF829, ZNF837, ZNF841, ZNF843, ZNF862, ZNF875, ZNF888, ZNF91,
ZNHIT1, ZNRF2, ZRANB2, ZRANB3, ZSCAN16, ZSCAN18, ZSCAN2, ZSCAN20, ZSCAN21, ZSCAN25, ZSCAN32, ZSWIM1, ZSWIM3, ZSWIM4, ZSWIM7, ZSWIM8, ZZEF1

Transcription factor: PRKDC (protein kinase, DNA-activated, catalytic subunit)
